Phenotype: Cutaneous leiomyoma
Species: Homo sapiens
Database: Human Phenotype Ontology gene annotations
Description: The presence of leiomyoma of the skin.
Identifier: HP:0007620
Synonyms: Cutaneous leiomyomas; Cutaneous leiomyomata
Parent terms: is a Neoplasm of the skin

Genes with this phenotype in their diseases (2):
- FH (fumarate hydratase): fumaric aciduria (OMIM:606812); hereditary leiomyomatosis and renal cell cancer (OMIM:150800); Hereditary leiomyomatosis and renal cell cancer (ORPHA:523, very frequent)
- FLCN (folliculin): Birt-Hogg-Dube syndrome 1 (OMIM:135150, 1/51)
